Organism: Canis lupus familiaris
Source: Gene Ontology annotations
Aspect: molecular function
Evidence codes: IBA biological aspect of ancestor; IEA electronic annotation

Genes annotated directly (2):
- CHST7 (carbohydrate sulfotransferase 7): enables, IBA; IEA
- CHST3 (carbohydrate sulfotransferase 3): enables, IEA; IBA

GO term: chondroitin 6-sulfotransferase activity
Catalysis of the reaction: 3'-phosphoadenosine 5'-phosphosulfate + chondroitin = adenosine 3',5'-bisphosphate + chondroitin 6'-sulfate.
Identifier: GO:0008459
Synonyms: chondroitin 6-sulphotransferase activity
Parent terms: is a chondroitin sulfotransferase activity
